Organism: Schizosaccharomyces pombe
Source: PomBase single-locus phenotype annotations

Genes whose perturbation gives this phenotype (1):
- mcs4 (response regulator Mcs4): mcs4-D412N (amino_acid_mutation, Not assayed or wild type, Western blot assay) PMID:11179424

Phenotype: normal protein phosphorylation during cellular response to paraquat
A cellular process phenotype observed in the vegetative growth phase of the life cycle in which the phosphorylation of one or more specific proteins is normal (i.e. indistinguishable from wild type) during a cellular response to paraquat.
Identifier: FYPO:0006168
Synonyms: normal protein phosphorylation during cellular response to paraquat during vegetative growth
Parent terms: is a normal protein phosphorylation during vegetative growth
